adult heart
Drosophila melanogaster, FlyEnrichr library Anatomy GeneRIF Predicted zscore

Set type: genes predicted for the term from their co-expression with genes already linked to it

Genes (13):
AGO1, anchor, Cds, Eph, Ggamma1, GluRIIA, Itpr, Lar, par-1, Pkn, Sema1a, shi, wit
